Organism: Homo sapiens
Source: miEAA, miRTarBase mature

microRNAs (36):
hsa-miR-106a-5p, hsa-miR-106b-3p, hsa-miR-106b-5p, hsa-miR-1183, hsa-miR-1208, hsa-miR-1224-3p, hsa-miR-1245a, hsa-miR-125a-5p, hsa-miR-142-3p, hsa-miR-152-3p, hsa-miR-17-5p, hsa-miR-190a-5p, hsa-miR-190b-5p, hsa-miR-20a-5p, hsa-miR-20b-3p, hsa-miR-20b-5p, hsa-miR-26b-5p, hsa-miR-329-3p, hsa-miR-3609, hsa-miR-362-3p, hsa-miR-3689a-5p, hsa-miR-3689b-5p, hsa-miR-3689e, hsa-miR-3689f, hsa-miR-375-3p,
hsa-miR-4783-5p, hsa-miR-4796-3p, hsa-miR-519d-3p, hsa-miR-526b-3p, hsa-miR-548ah-5p, hsa-miR-6073, hsa-miR-6760-3p, hsa-miR-8062, hsa-miR-8079, hsa-miR-8485, hsa-miR-93-5p

microRNA set: KIAA0232
